# negative regulation of ERBB4 signaling pathway

Organism: Sus scrofa
Source: Gene Ontology annotations
Aspect: biological process
Evidence codes: IBA biological aspect of ancestor; IEA electronic annotation

Any process that stops, prevents or reduces the frequency, rate or extent of ERBB4 signaling pathway.

Genes annotated directly (1):
- ACP4 (acid phosphatase 4): involved in, IBA; IEA

Identifier: GO:0120154
Parent terms: is a negative regulation of ERBB signaling pathway
Regulates: negatively regulates ERBB4 signaling pathway
